Gene set: mir9
Organism: Homo sapiens
Source: Harmonizome dataset GeneRIF Biological Term Annotations
Set type: biological term
Association: gene-biological term associations from literature-supported statements describing functions of genes
Measurement: association by literature curation

Genes (57):
- MYC (MYC proto-oncogene, bHLH transcription factor)
- MIR124-1 (microRNA 124-1)
- MIR181C (microRNA 181c)
- MIR126 (microRNA 126)
- MIRLET7G (microRNA let-7g)
- MIR9-3 (microRNA 9-3)
- PPARD (peroxisome proliferator activated receptor delta)
- KMT2A (lysine methyltransferase 2A)
- MIR155 (microRNA 155)
- MIR194-1 (microRNA 194-1)
- SOCS5 (suppressor of cytokine signaling 5)
- CDH1 (cadherin 1)
- ELAVL1 (ELAV like RNA binding protein 1)
- NFKB1 (nuclear factor kappa B subunit 1)
- CXCR4 (C-X-C motif chemokine receptor 4)
- MIR146A (microRNA 146a)
- LAMA1 (laminin subunit alpha 1)
- MIR326 (microRNA 326)
- VEGFA (vascular endothelial growth factor A)
- CCND1 (cyclin D1)
- COL9A1 (collagen type IX alpha 1 chain)
- MIR20B (microRNA 20b)
- SOX2 (SRY-box transcription factor 2)
- SRPK1 (SRSF protein kinase 1)
- MIR200A (microRNA 200a)
- PRDM1 (PR/SET domain 1)
- LMNA (lamin A/C)
- DICER1 (dicer 1, ribonuclease III)
- SYTL4 (synaptotagmin like 4)
- DRD2 (dopamine receptor D2)
- MECOM (MDS1 and EVI1 complex locus)
- MTHFD1L (methylenetetrahydrofolate dehydrogenase (NADP+ dependent) 1 like)
- BRCA1 (BRCA1 DNA repair associated)
- SNAI1 (snail family transcriptional repressor 1)
- TLR4 (toll like receptor 4)
- BTBD3 (BTB domain containing 3)
- MMP14 (matrix metallopeptidase 14)
- TGFBI (transforming growth factor beta induced)
- ETS1 (ETS proto-oncogene 1, transcription factor)
- MIR182 (microRNA 182)
- TLN1 (talin 1)
- MIR93 (microRNA 93)
- MYCN (MYCN proto-oncogene, bHLH transcription factor)
- CDKN2A (cyclin dependent kinase inhibitor 2A)
- KCNMA1 (potassium calcium-activated channel subfamily M alpha 1)
- MIR31 (microRNA 31)
- SIRT1 (sirtuin 1)
- TRIM2 (tripartite motif containing 2)
- LIN28A (lin-28 RNA binding posttranscriptional regulator A)
- IL2 (interleukin 2)
- MIR142 (microRNA 142)
- MIR197 (microRNA 197)
- ID4 (inhibitor of DNA binding 4)
- SMN1 (survival of motor neuron 1, telomeric)
- CBX7 (chromobox 7)
- MIR9-1 (microRNA 9-1)
- MIR9-2 (microRNA 9-2)
